Organism: Rattus norvegicus
Source: Rat Genome Database disease ontology annotations
Evidence codes: ISO sequence orthology

Genes annotated directly (1):
- Nf1 (neurofibromin 1): ISO from CTD; ISO from OMIM; ISO from ClinVar PMID:10094256

Disease: spinal neurofibromatosis
A neurofibromatosis 1 characterized by bilateral neurofibromas of all spinal roots.
Identifier: DOID:0070482
Synonyms: familial spinal neurofibromatosis; FNSF; FSNF; SNF; SPINAL NEUROFIBROMAS
Parent terms: is a neurofibromatosis 1
